Organism: Candida albicans SC5314
Source: Candida Genome Database phenotype annotations

Genes whose perturbation gives this phenotype (2):
- CEK1 (mitogen-activated serine/threonine-protein kinase): null, homozygous diploid, classical genetics, YP-K medium 25 deg 7 days, decreased efficiency of white cell mating under reduced glucose PMID:37045865
- CEK2 (Cek2p): null, homozygous diploid, classical genetics, YP-K medium 25 deg 7 days, decreased efficiency of white cell mating under reduced glucose PMID:37045865

Phenotype: mating efficiency: abnormal
The proportion of cells within a population that are able to mate.
